Organism: Danio rerio
Source: Gene Ontology annotations
Aspect: biological process
Evidence codes: IBA biological aspect of ancestor

Genes annotated directly: involved in, IBA (7):
zgc:162608, apoa1a, abca1a, apoa1b, apoeb, abca1b, abca7

GO term: phospholipid efflux
The directed movement of a phospholipid out of a cell or organelle.
Identifier: GO:0033700
Synonyms: phospholipid export
Parent terms: is a phospholipid transport
